MP_ENLARGED_PLACENTA
Mus musculus, MSigDB 2026.2.Mm, Mammalian Phenotype Ontology

increased size of the size or shape of the organ of metabolic interchange between fetus and mother

Exact source: MP:0004260

Members (20):
Mir127, Nipbl, Hcst, Hdac8, Ghr, Rtl1, Cdkn1c, Lepr, Grb10, Il5, Igf2r, Plac1, Phlda2, Nrk, Esx1, Tyrobp, Igf2, H19, Pdgfra, Gpc3
